LINC01852
Homo sapiens, Enrichr library lncHUB lncRNA Co-Expression

Set type: genes whose expression correlates most with the named gene across public RNA-seq samples
Resource: https://amp.pharm.mssm.edu/lnchub/

Genes (100):
- ABHD14A (abhydrolase domain containing 14A)
- AK1 (adenylate kinase 1)
- APLP2 (amyloid beta precursor like protein 2)
- ARHGAP24 (Rho GTPase activating protein 24)
- B3GNT9 (UDP-GlcNAc:betaGal beta-1,3-N-acetylglucosaminyltransferase 9)
- B9D1 (B9 domain containing 1)
- BBS12 (Bardet-Biedl syndrome 12)
- BDH2 (3-hydroxybutyrate dehydrogenase 2)
- CCDC28A (coiled-coil domain containing 28A)
- CLN5 (CLN5 lysosomal BMP synthase)
- COL4A3 (collagen type IV alpha 3 chain)
- CPQ (carboxypeptidase Q)
- CPVL (carboxypeptidase vitellogenic like)
- CTSB (cathepsin B)
- DRC11 (dynein regulatory complex subunit 11)
- EFEMP2 (EGF-like fibulin extracellular matrix protein 2)
- ENG (endoglin)
- ESAM (endothelial cell adhesion molecule)
- FRMD3 (FERM domain containing 3)
- FZD1 (frizzled class receptor 1)
- GABARAP (GABA type A receptor-associated protein)
- GHDC (GH3 domain containing)
- GINM1 (glycosylated integral membrane protein 1)
- GLB1L (galactosidase beta 1 like)
- GPX3 (glutathione peroxidase 3)
- HHEX (hematopoietically expressed homeobox)
- INPP5K (inositol polyphosphate-5-phosphatase K)
- IQUB (IQ motif and ubiquitin domain containing)
- ISCU (iron-sulfur cluster assembly enzyme)
- KCNJ15 (potassium inwardly rectifying channel subfamily J member 15)
- KCNJ16 (potassium inwardly rectifying channel subfamily J member 16)
- LEPROT (leptin receptor overlapping transcript)
- LIPG (lipase G, endothelial type)
- LMBRD1 (LMBR1 domain containing 1)
- LMO3 (LIM domain only 3)
- LRRK2 (leucine rich repeat kinase 2)
- LYRM9 (LYR motif containing 9)
- MIEF2 (mitochondrial elongation factor 2)
- MSRA (methionine sulfoxide reductase A)
- MXRA7 (matrix remodeling associated 7)
- NAGLU (N-acetyl-alpha-glucosaminidase)
- NDUFB2 (NADH:ubiquinone oxidoreductase subunit B2)
- NKX2-1 (NK2 homeobox 1)
- NME5 (NME/NM23 family member 5)
- NPC2 (NPC intracellular cholesterol transporter 2)
- PAX8 (paired box 8)
- PBXIP1 (PBX homeobox interacting protein 1)
- PDE8B (phosphodiesterase 8B)
- PDK2 (pyruvate dehydrogenase kinase 2)
- PEBP1 (phosphatidylethanolamine binding protein 1)
- PKIG (cAMP-dependent protein kinase inhibitor gamma)
- PLPP3 (phospholipid phosphatase 3)
- PPP1R21 (protein phosphatase 1 regulatory subunit 21)
- PRR29 (proline rich 29)
- PTCHD4 (patched domain containing 4)
- PTPRM (protein tyrosine phosphatase receptor type M)
- RAB36 (RAB36, member RAS oncogene family)
- RAPGEF3 (Rap guanine nucleotide exchange factor 3)
- RBM43 (RNA binding motif protein 43)
- RBMS2 (RNA binding motif single stranded interacting protein 2)
- RCBTB2 (RCC1 and BTB domain containing protein 2)
- RILPL2 (Rab interacting lysosomal protein like 2)
- SALL1 (spalt like transcription factor 1)
- SDC2 (syndecan 2)
- SFTA3 (surfactant associated 3)
- SHE (Src homology 2 domain containing E)
- SHMT1 (serine hydroxymethyltransferase 1)
- SIAE (sialic acid acetylesterase)
- SLC16A4 (solute carrier family 16 member 4)
- SLC16A9 (solute carrier family 16 member 9)
- SLC47A1 (solute carrier family 47 member 1)
- SMPD1 (sphingomyelin phosphodiesterase 1)
- SNX5 (sorting nexin 5)
- SPAG7 (sperm associated antigen 7)
- SPRED1 (sprouty related EVH1 domain containing 1)
- SPRING1 (SREBF pathway regulator in golgi 1)
- SPTLC3 (serine palmitoyltransferase long chain base subunit 3)
- ST6GALNAC3 (ST6 N-acetylgalactosaminide alpha-2,6-sialyltransferase 3)
- STX12 (syntaxin 12)
- TCN2 (transcobalamin 2)
- TCTA (T cell leukemia translocation altered)
- TCTN1 (tectonic family member 1)
- TCTN3 (tectonic family member 3)
- TG (thyroglobulin)
- TK2 (thymidine kinase 2)
- TMED4 (transmembrane p24 trafficking protein 4)
- TMEM243 (transmembrane protein 243)
- TMEM37 (transmembrane protein 37)
- TMT1A (thiol methyltransferase 1A)
- TNFRSF10C (TNF receptor superfamily member 10c)
- TNFSF12 (TNF superfamily member 12)
- TNFSF12-TNFSF13 (TNFSF12-TNFSF13 readthrough)
- TPCN1 (two pore segment channel 1)
- TPMT (thiopurine S-methyltransferase)
- TSHR (thyroid stimulating hormone receptor)
- TSPAN4 (tetraspanin 4)
- UBXN6 (UBX domain protein 6)
- UROD (uroporphyrinogen decarboxylase)
- VSTM4 (V-set and transmembrane domain containing 4)
- ZNF19 (zinc finger protein 19)
